Transcription factor: ZNF586 (zinc finger protein 586)
Species: Homo sapiens
Database: ChEA3 tissue library, breast
Content: genes co-expressed with the factor in samples of this tissue

Co-expressed genes (300):
ZNF587, CTD-2583A14.11, ZNF814, ZNF552, MZF1, RP11-848G14.5, LRRC37A2, GOLGA2P5, CRIPAK, SCNN1D, MAPK8IP3, AGAP5, MYO15B, ASB16, ANKRD30A, DRC3, POTEI, TNFRSF14, MYL5, ASPSCR1, ANKRD24, NPIPB4, CACNA1F, TTLL3, SPACA4,
IDUA, ZNF587B, CCDC191, LMNTD2, ZNF497, APBB3, SPDYE16, CFAP44, PLA2G4B, CDK10, NUDT19P5, ZNF417, SPDYE5, CLEC2D, UVSSA, NPIPB5, ZNF671, POTEKP, RABL2A, SECISBP2, DMTF1, AP1G2, AGAP4, KIF12, KDM4B,
TSC2, WASH2P, TEPSIN, HSF4, AC093838.4, EVL, AF011889.5, CSAD, RAB11FIP1P1, RPS20P33, AGER, HEXD, CPLX1, CCDC40, WASH6P, GOLGB1, ZC3H6, PILRB, ZNF841, BMS1P1, NEIL1, TSPOAP1, SPECC1L-ADORA2A, GTF2IP20, ZNF692,
CRACR2B, ZMAT1, SSPOP, SPDYE3, CCDC57, GGA1, TMEM175, SLC25A29, MMP25, NPIPA1, D2HGDH, ZNF441, NKTR, ECHDC2, WDR90, COLQ, KANSL3, MYO1F, STH, AC006978.6, HERC2P9, NOXA1, C1orf159, RP11-1264N5.1, ZNF544,
N4BP2L2, BDP1, SACK1E, RP11-124L9.2, BAZ2B, DGKD, CCDC159, ZNF160, PNPLA7, CPT1B, RBM6, EME2, AKAP9, PARP6, ATP8A2P1, PTPN18, TUBG1P, ARID4B, ZNF606, PRRT2, AKAP8L, C20orf204, ZNF154, ACAP3, RP11-274B21.3,
PCP2, AGAP6, PRR36, FAM193B, PLCD4, ZBTB48, SPDYE10, GCC2, TNRC6C, NPIPB3, CCDC74B, ATG16L2, RP11-484D2.3, ADAMTSL2, IQCN, SPPL2B, RP11-616K22.1, STK36, SMG1P4, AC026348.1, RAD17P1, MTND2P31, AGO3, ZNF767P, AVIL,
CCDC7, DENND6B, LRRC56, WASH3P, BCLAF3, SLC49A3, ZNF776, RASSF7, KAT6B, ZNF862, ZNF91, TRIM52, MDM4, RHPN1, RP11-1305N21.3, IKBKB, CCDC66, RP11-974F13.5, KLRK1, LRRC37A3, PNKP, ANKRD18A, ZNF784, ZNF415P1, CDH12P2,
AC006042.8, RP11-557C9.1, TMEM86B, SH3GLB2, RESF1, TTC6, CYBC1, INTS3, SPSB3, RTEL1-TNFRSF6B, IFT172, MC1R, SPDYE2, PCSK4, ZNF440, RP11-124L9.1, ZNF33A, DCST2, PROB1, ZNF83, RABEP2, DNHD1, IGHEP2, ANKRD26, SGSM2,
ZMYM5, RBM5, JMJD1C, AC073052.1, ARSG, E4F1, ZNF264, TELO2, DNASE1L2, CYP21A2, MBD5, EP400P1, ZNF559, CICP14, DNAH1, MIB2, CHD1, FAAH, AHI1, CA5B, VILL, TAGAP, CHD2, TRAF5, USF3,
GSTM2, RP11-1023L17.1, ENGASE, ZNF337, ATF7IP2, ZNF236, RP1-261D10.1, SLC35E2B, PIDD1, KRT8P15, WASHC1, WNK4, ANKRD36, TPM3P9, AMT, KMT5C, NPIPB11, CSF3R, TNFRSF25, IGSF6, RP11-437B10.1, KRT18P5, SPAG17, ZNF577, TRIM45,
CENPT, RP11-162G10.1, AKNA, SNRNP70, RP11-433A19.2, CNKSR1, CHKB-CPT1B, TRGV2, SLC26A1, LIME1, ZNF266, NCF1B, GREB1L, DMPK, SH3GL1P3, RP4-740C4.5, INO80D, ZNF630, HPN, ROGDI, CEP295NL, CCDC154, PTPN7, CRLF3, RP11-384K6.6,
AL354822.1, SPDYE11, GUSBP1, DHX34, KMT2E, OFD1, MBD6, CDRT4, MIR1199, BOD1L1, RP11-848G14.2, IL10RA, ZNF518A, ZNF444, MTERF4, CH17-64J14.4, RP11-8H2.1, ZNF846, N4BP2L1, MIGA2, ELMOD3, SMG1P3, EPS8L1, STK11IP, PATJ
